# Oligospermia

Organism: Homo sapiens
Source: Enrichr library DisGeNET
Set type: genes associated with a disease
Resource: https://www.disgenet.org

Genes (108):
PRMT6 EGF IL2 IFNA1 CYP2R1 DAZ4 TNF MEG3 PIWIL4 FSHR CLDN11 BPY2B SIRPG WDR20 CSNK2A2 KITLG MSH4 HAUS7 DICER1 NLRP14 GTF2A1L MAGEB4 IGF2 IFNA13 DMWD
UBE2B TPCN1 RBMY2DP LDHC BSCL2 NR0B1 GOLGA2P2Y STRC BPY2 CATSPER2 DNMT1 INSL3 CGA USP9Y TDRD6 FASLG RABL2B AR PRM1 PRM2 CREM TSPYL1 SOX5 SLC16A7 CLU
CNBP GOLGA2P3Y ESX1 TSPY1 RBMY1D XIST AZF1 USP26 RBMY1A1 MEST SIRPA SLC10A6 CDY1 HSFY1 PMS2 DDX4 DDR1 ZNF215 MLH1 GSTM1 DAZL IZUMO1 HSFY2 BPY2C XPC
KATNB1 BRWD1 BRD2 GSTT1 MTHFR CTCF CFTR CATSPER1 EGR4 GSTP1 FAS STRA8 POC1A ESR1 DDX25 ZNF214 DAZ3 GNRHR FSHB DDX3Y DAZ2 PGR MIR19B1 MTR PIWIL3
DAZ1 SRD5A2 HPGDS MSH5 BOLL SNRPN NR5A1 MLH3
